hyp7
Caenorhabditis elegans, WormBase anatomy annotations

Postembryonic large hypodermal syncytium, hermaphrodite

Identifier: WBbt:0004246
Parent terms: is a hyp7 precursor cell
Child terms with annotated genes: V5R.a nucleus (1)

Genes expressed here (2):
- sox-2 (HMG box domain-containing protein;Transcription factor sox-2): WBPaper00047042
- ztf-6 (Zinc finger protein ztf-6): WBPaper00053268

Further genes annotated to more specific terms (1):
pop-1
